# WRNIP1

Organism: Homo sapiens
Source: miEAA, TransmiR Transcription factors precursor

microRNAs (3):
- hsa-mir-6878
- hsa-mir-12136
- hsa-mir-4485
